Organism: Homo sapiens
Source: KEA3, STRING.bind library
Content: physical partners from STRING

Interacting proteins (16):
A1BG-AS1, BIRC6, CASK, CLTC, CYLD, DLG5, GRID2IP, HTT, IGDCC3, KIF3B, LNX1, MAGI3, PATJ, PDPK1, PDZD2, SGK3

Kinase: MAP3K10 (mitogen-activated protein kinase kinase kinase 10)
